Curated Gene Ontology annotations of one organism
Evidence codes: EXP inferred from experiment

extracellular region (cellular component, GO:0005576)
- P0DTK0 (Communis-AAAA): located in, EXP PMID:28754346

Organism: Chartergellus communis
